# PMC3188880__F2

Organism: Homo sapiens
Source: Harmonizome dataset PFOCR Pathway Figure Associations 2024
Set type: pathway
Association: protein-pathway associations extracted from figures in published literature
Measurement: association by literature curation

Stat3 interactions in glioma biology (Pathway Figure Optical Character Recognition, )

Genes (7):
- EBP (EBP cholestenol delta-isomerase)
- STAT3 (signal transducer and activator of transcription 3)
- OSM (oncostatin M)
- JAK2 (Janus kinase 2)
- IFNG (interferon gamma)
- LIF (LIF interleukin 6 family cytokine)
- BMP4 (bone morphogenetic protein 4)

Study: PMC3188880
Link: https://pfocr.wikipathways.org/figures/PMC3188880__F2.html
